# SNARE complex assembly (GO:0035493)

Organism: Drosophila melanogaster
Source: FlyEnrichr library GO Biological Process GeneRIF Predicted zscore
Set type: genes predicted for the term from their co-expression with genes already linked to it

Genes (112):
Octalpha2R, robo1, Lrp4, fwe, Nlg2, rut, eIF4EHP, elav, flw, 5-HT1A, ctp, shi, Zyx, sNPF, Nep3, 5-HT2B, AstC-R1, bves, Gfrl, Rab3, hook, unc-13, Csp, Cow, Rop,
TkR99D, lap, Hs3st-A, Cam, Rh7, wdb, Gad1, miple1, Mkp3, jeb, stmA, Pur-alpha, pan, pre-mod(mdg4)-AD, Plc21C, cmpy, comt, Syt4, Dap160, Pvf3, Lar, Actbeta, Ddc, 14-3-3zeta, Galphaq,
Tace, TkR86C, Galphao, Dop1R2, Aplip1, Ace, Cds, RabX4, Atpalpha, beat-Ia, alphaSnap, nSyb, ths, shep, 2mit, nwk, tow, Synj, mGluR, PIP4K, Syt1, Rbp, Shal, Sik2, toy,
Rbfox1, pHCl-1, Snap25, Ae2, Klp64D, Dh44-R1, Nlg3, pigs, Hs3st-B, fd59A, aPKC, Rab2, Schip1, cpx, bchs, unc-104, Sema1a, Syn, Pka-C1, Appl, Ten-a, brp, Cadps, Alk, CASK,
Mkk4, futsch, mei-P26, Ggamma1, Vha100-1, CaMKII, Oamb, fred, Dop1R1, Lis-1, slgA, Nrx-1
